# abnormal pancreatic epsilon cell differentiation

Organism: Mus musculus
Source: Mouse Genome Informatics, Mammalian Phenotype annotations of single-gene genotypes

atypical production of or inability to produce the endocrine cells found in the Islets of Langerhans that produce the hormone ghrelin, and/or accumulation of pancreatic epsilon cell precursors

Genes whose perturbation gives this phenotype (1):
- Tle3 (transducin-like enhancer of split 3): Tle3<tm1Jcc>/Tle3<tm1Jcc> PMID:22434868

Identifier: MP:0009193
Parent terms: is a abnormal cell differentiation; is a abnormal pancreatic epsilon cell morphology; is a abnormal endocrine pancreas development
